# PIP(20:4(5Z,8Z,11Z,14Z)/18:1(11Z))

Organism: Homo sapiens
Source: Harmonizome dataset HMDB Metabolites of Enzymes
Set type: metabolite
Association: protein-metabolite associations by manual literature curation
Measurement: association by literature curation

Genes (80):
PIGX ATP10D ATP8B4 PIGT PIGW PLSCR3 PIGB PLSCR1 PIGY PIK3CG ATP8A2 PLEKHA8 ATP8B3 TPTE2 PIGZ PLSCR2 CAVIN2 PIK3C3 PLCB3 PIGS PTDSS1 PLA1A ATP11C PIGG PIGM
PIGF PIK3CD PIGH PIGV INPPL1 PIK3CB PLCXD2 ATP9A PLSCR5 PLCG2 PIGL ATP8A1 PTDSS2 PIP4P2 PIGO PLCE1 PISD PIK3CA PLCG1 ATP8B1 PITPNM3 PITPNM1 PIGQ INPP5D PLSCR4
ACAP1 ATP11A ATP10A PITPNA ATP8B2 PITPNC1 ATP11B PLCB1 PIGA PITPNM2 PLCD1 PLCXD1 PLCD3 ATP10B PIGC PLCXD3 PLCH1 PLCD4 PREX1 PIGN PLCB4 ASAP1 PIGU PIP4P1 PLCH2
PLTP PTEN PITPNB PLCB2 PLCZ1

Link: http://www.hmdb.ca/metabolites/HMDB10017
